Organism: Homo sapiens
Source: GenCC gene-disease validity submissions

Genes (1):
- REST (RE1 silencing transcription factor): limited (autosomal dominant, Ambry Genetics); moderate (autosomal dominant, PanelApp Australia) PMID:26551668 PMID:28686854

Disease: autosomal dominant nonsyndromic hearing loss 27
Identifier: MONDO:0012902
